Kinase: PDK1 (pyruvate dehydrogenase kinase 1)
Organism: Homo sapiens
Source: KEA3, mentha library
Content: binding partners from mentha

Interacting proteins (277):
XRCC6, COL4A5, SRCAP, LARS2, PKN1, AK4, NFS1, ALDH4A1, MRPS22, CARS2, ATP5F1D, NDUFS1, MRPL24, PYURF, NDUFS6, TRMT10C, ANGEL2, AK3, BCKDHB, HSDL2, PDHB, NDUFAF5, GLUD1, MRPS10, MRPS6,
DHTKD1, MRPL32, ACAD9, MRPL10, AKT1, ETFA, PDK2, SGK1, COX4I1, HLA-B, PREPL, DUT, FLAD1, ATP5F1B, ATP5PF, MRPL21, CLPX, TRMT11, SUCLA2, AKT2, IDH3A, PNPT1, NDUFAF3, MRPS18A, PDK4,
QRSL1, MRPS7, ECI2, ISCU, MRPL45, ERAL1, NDUFA6, NECTIN3, MRPL58, ALDH2, POLG, HARS2, MKNK1, ABHD10, MRPS26, NDUFA9, ATP5PD, SPG7, ZNFX1, MRPS30, ACAT1, NDUFA12, MMAB, MRPL14, PPIF,
ACAA2, MRPS5, GFM1, NDUFA5, YARS2, LAMTOR5, HADHA, TIMM44, NDUFS2, MYH1, ECHS1, MRPL15, MGME1, SGK3, USP4, MRM3, MRPS31, SLIRP, KGD4, MRPS2, GATB, NDUFS5, MRPL3, MRPL1, THG1L,
RPTOR, HIBCH, DENR, MTHFD2, PMPCB, THEM4, HSCB, PYCR2, PDK1, LAMP3, NDUFAF7, NDUFS3, VKORC1, MRPS11, MTRF1L, PTCD3, PDP1, PPA2, TSFM, RASSF8, MRPL40, MMUT, NUDT19, IDH3B, MRPS23,
NDUFA7, ATPAF1, PDPR, FOXD4, MRPS24, RIMS1, SUCLG2, MRPL50, PYCR1, MRPL49, GTPBP3, MRPL28, ALDH1B1, ATPAF2, ALDH18A1, ACO2, KARS1, MRPS34, LETM1, MRPL39, TIMM13, IARS2, MRPL47, PDHX, PMPCA,
LYRM4, COQ5, TNK2, NDUFV2, ACOT1, STXBP2, SUCLG1, NDUFAF2, MRPL13, HAGH, NDUFA2, KAT2B, TRMT61B, TARS2, APLNR, LYRM7, VWA8, OAT, TACO1, ATG4A, OXSM, GRSF1, GLS, MRPL27, IBA57,
DLST, LYPLAL1, MRPS25, AARS2, UQCC1, AFG3L2, POLDIP2, NDUFS4, ATP5F1C, MRPS33, LRPPRC, MRPL43, MRPS35, CCDC93, NRDC, ME2, HINT2, ILKAP, MRPL37, DLAT, PRDX3, SUPV3L1, NT5DC3, PDE12, NSFL1C,
ISCA1, MRPL4, RTN4IP1, TRIM47, SSBP1, UQCC2, NDUFS7, LONP1, OXCT1, SHMT2, OXLD1, NME4, COX5B, NDUFV1, MRPL53, MRPS14, ALAS1, TRMT5, THNSL1, MRPS9, ELAC2, RALGDS, MRPL42, PTCD1, SIRT3,
ETFB, PIK3CA, PKN2, ACADSB, WARS2, AASS, RPS6KB1, NARS2, MRPL12, PDHA1, ATP5PO, SDHA, SPRYD4, MRPS18B, ACADVL, BCKDHA, SDHB, MRPS16, NDUFAF1, SARS2, HMGN1, MTHFD1L, MRPL41, GATC, ECH1,
EPAS1, CLPP, MRPL38, MTOR, MRPS27, CRBN, ACOT9, SLC18A1, OGDH, GLRX5, GUF1, HSD17B10, MTIF2, DARS2, CELF2, MRPL46, DAP3, NT5DC2, PDK3, ACOT2, HSD17B8, MRPL44, ATP5PB, MALSU1, HLA-DPA1,
VARS2, ACADM
